Organism: Rattus norvegicus
Source: Rat Genome Database disease ontology annotations
Evidence codes: ISO sequence orthology

Genes annotated directly (1):
- Hnrnpdl (heterogeneous nuclear ribonucleoprotein D-like): ISO from CTD; ISO from OMIM; ISO from ClinVar PMID:17576681

Disease: autosomal dominant limb-girdle muscular dystrophy type 3
An autosomal dominant limb-girdle muscular dystrophy that has material basis in heterozygous mutation in the HNRNPDL gene on chromosome 4q21.
Identifier: DOID:0110306
Synonyms: autosomal dominant limb-girdle muscular dystrophy type 1G; LGMD1G; muscular dystrophy limb-girdle type 1G
Parent terms: is a autosomal dominant limb-girdle muscular dystrophy
